# GO0045429 positive regulation of nitric oxide biosynthetic process

Organism: Homo sapiens
Source: miEAA, miRWalk GO mature

microRNAs (101):
- hsa-miR-19b-3p
- hsa-miR-105-5p
- hsa-miR-186-5p
- hsa-miR-451a
- hsa-miR-143-3p
- hsa-miR-199a-5p
- hsa-miR-16-5p
- hsa-miR-18b-5p
- hsa-miR-106b-5p
- hsa-miR-195-5p
- hsa-let-7c-5p
- hsa-miR-18a-3p
- hsa-miR-3943
- hsa-miR-7-5p
- hsa-miR-101-3p
- hsa-miR-302d-3p
- hsa-miR-3934-5p
- hsa-miR-133b
- hsa-miR-19a-3p
- hsa-miR-296-3p
- hsa-miR-425-5p
- hsa-miR-155-5p
- hsa-miR-181d-5p
- hsa-miR-542-5p
- hsa-miR-34a-5p
- hsa-miR-320a-3p
- hsa-miR-142-3p
- hsa-miR-193b-3p
- hsa-miR-206
- hsa-miR-22-3p
- hsa-miR-25-3p
- hsa-miR-181b-5p
- hsa-miR-210-3p
- hsa-let-7a-5p
- hsa-miR-222-3p
- hsa-miR-18a-5p
- hsa-miR-760
- hsa-miR-744-5p
- hsa-miR-324-3p
- hsa-let-7i
- hsa-miR-183-5p
- hsa-miR-185-5p
- hsa-miR-615-3p
- hsa-miR-93-3p
- hsa-miR-133a-3p
- hsa-miR-30a-5p
- hsa-miR-455-3p
- hsa-miR-877-3p
- hsa-miR-302a-3p
- hsa-miR-301b-3p
- hsa-miR-132-3p
- hsa-miR-31-5p
- hsa-miR-26b-5p
- hsa-miR-652-3p
- hsa-miR-27a-3p
- hsa-miR-1908-5p
- hsa-miR-29b-3p
- hsa-miR-99a-5p
- hsa-miR-130a-3p
- hsa-miR-137-3p
- hsa-miR-100-5p
- hsa-miR-26a-5p
- hsa-miR-21-5p
- hsa-miR-10a-5p
- hsa-miR-149-3p
- hsa-miR-93-5p
- hsa-let-7b-5p
- hsa-miR-484
- hsa-miR-1-3p
- hsa-miR-98-5p
- hsa-miR-17-3p
- hsa-miR-1226-3p
- hsa-miR-181a-5p
- hsa-miR-15b-5p
- hsa-miR-124-3p
- hsa-miR-148b-3p
- hsa-miR-335-5p
- hsa-miR-17-5p
- hsa-miR-135a-5p
- hsa-miR-409-3p
- hsa-miR-146a-5p
- hsa-miR-1256
- hsa-miR-192-5p
- hsa-miR-128-3p
- hsa-miR-30b-5p
- hsa-miR-125b-5p
- hsa-miR-421
- hsa-let-7i-5p
- hsa-miR-20b-5p
- hsa-miR-375-3p
- hsa-miR-30c-5p
- hsa-miR-221-3p
- hsa-miR-302c-3p
- hsa-miR-204-5p
- hsa-miR-501-5p
- hsa-miR-203a-3p
- hsa-miR-15a-5p
- hsa-miR-92a-3p
- hsa-miR-378a-3p
- hsa-miR-302b-3p
- hsa-miR-30e-5p
